Thyrotoxic periodic paralysis ORPHA:79102
Homo sapiens, Enrichr library Orphanet Augmented 2021

Set type: genes associated with a disease
Resource: http://www.orphadata.org/

Genes (103):
RYR2, LRP4, RBFOX1, CACNA1S, TACC2, PPP2R2C, DCLK1, PRKAA2, MYADML2, PYDC1, DLG2, LIMCH1, LMO1, CLVS2, AIF1L, SDR9C7, ADCY2, ADCY8, CHRND, SRRM4, FBP2, SRRM3, MARK1, MAPT, SLN,
ACTN2, NKAIN1, MYOD1, ANO2, PRSS56, ARHGEF4, ATP13A5, CADM2, COBL, KCNH5, STOX2, CNTFR, GABRA3, CACNA1G, CRHR1, CACNG1, PTPRZ1, EFR3B, MYBPC1, DUSP26, ATP1A2, SORCS1, PPDPFL, IGSF11, RIMS4,
FGF12, PTPN5, EXTL1, MYF6, REEP1, RYR1, CTXN3, LRRC30, VGLL2, ABCC12, GRIP2, ADCYAP1R1, HRC, ELMOD1, STYXL2, GABRG2, OSBPL6, GABRQ, MAPK4, HTR2C, LRRC3B, SMYD1, CDH22, ASTN1, KLHL40,
ARPP21, EEF1A2, MEGF10, MYH2, OPN4, PHYHIP, GRID2, MYH1, TRDN, MYH7, RXRG, JPH1, CNTNAP4, KCNJ12, MYH8, HHATL, KRT31, MYL1, CCDC177, HSPB8, PAX7, CDH8, LRP1B, CAMK2A, TACR3,
PFKM, WNK2, KCNJ18
